# ngfr

Organism: Homo sapiens
Source: Harmonizome dataset GeneRIF Biological Term Annotations
Set type: biological term
Association: gene-biological term associations from literature-supported statements describing functions of genes
Measurement: association by literature curation

nerve growth factor receptor. Nerve growth factor receptor contains an extracellular domain containing four 40-amino acid repeats with 6 cysteine residues at conserved positions followed by a serine/threonine-rich region, a single transmembrane domain, and a 155-amino acid cytoplasmic domain. The cysteine-rich region contains the nerve growth factor binding domain. [provided by RefSeq, Jul 2008] (NCBI Entrez Gene Database, 4804)

Genes (5):
CASZ1, CLU, EZH2, NGFR, RUNX3
